Organism: Canis lupus familiaris
Source: Gene Ontology annotations
Aspect: molecular function
Evidence codes: IBA biological aspect of ancestor; IEA electronic annotation

Genes annotated directly (1):
- AMH (anti-Mullerian hormone): enables, IBA

Genes annotated directly: enables, IEA (10):
TGFB2, TGFB1, TGFB3, LOC490387, USP15, TGFBRAP1, RASL11B, LRG1, SMURF1, LEFTY1

Further genes annotated to more specific terms (6):
ENG, FERMT2, SMAD6, SMAD7, TGFBR2, TGFBR3

GO term: transforming growth factor beta receptor binding
Binding to a transforming growth factor beta receptor.
Identifier: GO:0005160
Synonyms: TGF-beta receptor binding; TGFbeta receptor binding
Parent terms: is a cytokine receptor binding
Child terms with annotated genes: type II transforming growth factor beta receptor binding (7); type I transforming growth factor beta receptor binding (8); type III transforming growth factor beta receptor binding (3)
